Relations of Homo sapiens TNNI3 in curated interaction databases, through Pathway Commons

TNNI3 interacts with ACTA1 (HPRD) [PMID 12383268]; AKAP1 (IntAct/BioGRID) [PMID 26496610]; CALM1 (DIP) [PMID 20080536]; CALM2 (IntAct/DIP) [PMID 20080536]; CALM3 (DIP) [PMID 20080536]; HSPB2 (IntAct/BioGRID) [PMID 26465331]; IFNA4 (IntAct/BioGRID) [PMID 28514442, 33961781]; LYST (BioGRID) [PMID 11984006]; MST1 (BioGRID) [PMID 18986304]; PAPPA (HPRD) [PMID 12626203]; PDE4DIP (IntAct) [PMID 21569246]; PEX1 (IntAct) [PMID 32814053]; PKD2 (BioGRID/HPRD) [PMID 12525172]; PKD2L1 (BioGRID/HPRD) [PMID 12809519]; PRKCA (HPRD) [PMID 15134451]; PSMC5 (BIND/BioGRID) [PMID 15604093]; RASSF10 (IntAct/BioGRID) [PMID 32296183]; RCAN3 (IntAct/BioGRID/HPRD) [PMID 16516408]; SF3A1 (IntAct/BioGRID) [PMID 30021884]; SMURF2 (IntAct) [PMID 18157088]; SOX4 (BioGRID) [PMID 25969425]; TNNC1 (BIND/IntAct/BioGRID/HPRD) [PMID 7957210, 9560191, 10387074, 12060657, 12122471, 12732641 and 7 more]; TNNC2 (IntAct/BioGRID) [PMID 25416956, 25910212]; TNNI3K (IntAct/BioGRID/HPRD) [PMID 12721663, 23369981]; TNNT1 (HPRD) [PMID 11904166].
TNNI3 interacts with TNNT2 (BIND/IntAct/BioGRID) [PMID 9560191, 11904166, 12840750, 18986304]; TRIM21 (IntAct) [PMID 11461834]; TRIM25 (IntAct) [PMID 23853584]; TRIM55 (BioGRID) [PMID 18157088]; TRIM63 (IntAct/BioGRID) [PMID 17426036, 18157088]; WFS1 (IntAct) [PMID 32814053].
TNNI3 is in a complex with TNNC1 (IntAct) [PMID 12665242, 14681455, 15201162]; TNNT2 (IntAct) [PMID 12665242, 14681455, 15201162].